# D-sorbitol catabolic process

Organism: Escherichia coli K-12
Source: Gene Ontology annotations
Aspect: biological process
Evidence codes: EXP inferred from experiment; IEA electronic annotation

The chemical reactions and pathways resulting in the breakdown of sorbitol (D-glucitol), one of the ten stereoisomeric hexitols. It can be derived from glucose by reduction of the aldehyde group.

Genes annotated directly (1):
- srlD (sorbitol-6-phosphate 2-dehydrogenase): acts upstream of or within, EXP PMID:1100602 | involved in, IEA

Identifier: GO:0006062
Synonyms: sorbitol breakdown; sorbitol catabolism; sorbitol degradation
Parent terms: is a D-sorbitol metabolic process; is a hexitol catabolic process
